Organism: Homo sapiens
Source: Harmonizome dataset GeneRIF Biological Term Annotations
Set type: biological term
Association: gene-biological term associations from literature-supported statements describing functions of genes
Measurement: association by literature curation

Genes (17):
CAMK2N2, CCDC26, CDKN1A, CDKN2A, HIF1A, LDHA, LIPE, MAPK1, MAPK3, MDM2, MDM4, NTN1, PRKCH, SLC5A1, SMN1, TNFRSF6B, TP53

Gene list: minute
